Organism: Homo sapiens
Source: Harmonizome dataset PFOCR Pathway Figure Associations 2023
Set type: pathway

Genes (10):
- CCL2 (C-C motif chemokine ligand 2)
- CCL7 (C-C motif chemokine ligand 7)
- ELF3 (E74 like ETS transcription factor 3)
- MCL1 (MCL1 apoptosis regulator, BCL2 family member)
- MMP3 (matrix metallopeptidase 3)
- MMP9 (matrix metallopeptidase 9)
- PTEN (phosphatase and tensin homolog)
- RHEB (Ras homolog, mTORC1 binding)
- TSC1 (TSC complex subunit 1)
- TSC2 (TSC complex subunit 2)

Set: PMC2922518__F1
Schematic illustration depicting the cellular pathways that lead to eIF4E activation and phosphorylation by Mnk1/2 (Pathway Figure Optical Character Recognition, )
Study: PMC2922518
Link: https://pfocr.wikipathways.org/figures/PMC2922518__F1.html
